protein maturation (GO:0051604)
Caenorhabditis elegans, WormEnrichr library GO Biological Process AutoRIF Predicted zscore

Set type: genes predicted for the term from their co-expression with genes already linked to it

Genes (200):
acr-19, acy-2, aex-3, aex-6, aexr-3, ags-3, amt-3, arrd-17, arrd-6, atf-7, B0563.6, bug-1, C03H5.6, C05E11.3, C29H12.6, C35E7.6, cab-1, cah-6, cal-4, ccb-1, cdka-1, ceh-24, cest-19, cha-1, cho-1,
ckk-1, ckr-1, ckr-2, clh-2, cls-3, cmk-1, cpna-5, cpx-2, crf-1, D1005.6, daf-1, daf-19, daf-3, daf-37, daf-4, daf-5, dgk-3, DH11.5, dhs-17, dkf-2, dmsr-6, dmsr-8, dop-5, dop-6, drn-1,
dsh-1, dyn-1, eat-4, egl-27, egl-36, ehs-1, F10E7.9, F14B6.2, F19C6.3, F20D6.8, F26F12.3, F28C1.3, F28E10.1, F53A2.1, F53C3.6, F54C9.7, F54E4.3, F57A8.1, F58H1.7, fbxa-152, fbxa-222, flp-1, fmil-1, frm-8, gar-2,
gbb-1, glb-24, glb-25, glc-3, gpa-7, gpb-1, gpcp-1, grk-1, H01G02.3, H10E21.5, hda-4, hlh-30, ida-1, ilcr-1, jip-1, jnk-1, K05F1.6, K09F5.6, K10C3.4, K11H12.9, kcnl-1, ksr-1, kvs-3, ldb-1, let-526,
lgc-39, lgc-46, lgc-56, lin-59, M02E1.1, M03C11.1, mapk-15, marc-5, mbk-2, mfsd-6, mgl-3, miz-1, nanp-1, nca-2, ncx-4, ndrr-2, nep-11, nep-26, nhl-3, nhr-1, nhr-20, nhr-4, nhr-40, nhr-6, nlp-13,
nlp-14, nlp-18, nlp-55, nlp-8, npr-10, npr-15, nrsn-1, nrx-1, nssp-61, nssp-70, odr-10, olrn-1, pag-3, pde-3, pdf-1, pghm-1, pkc-1, pll-1, prhg-1, ptl-1, ptp-3, qui-1, R04E5.8, rab-3, rbf-1,
rgs-1, rgs-6, rimb-1, sad-1, sbt-1, seb-3, sipa-1, snt-3, snt-4, sol-1, srsy-2, ssr-2, sta-1, sue-1, sul-2, syd-1, T04C9.1, T12A7.2, T13A10.2, T14B4.8, T28B11.1, T28D6.5, tbc-8, trk-1, trp-2,
twk-2, tyra-3, ubc-17, ubc-21, unc-1, unc-10, unc-103, unc-108, unc-16, unc-17, unc-18, unc-2, unc-26, unc-41, unc-7, unc-9, VM106R.1, W05H12.1, W06H8.6, Y43F8C.3, Y53F4B.12, Y54G2A.26, zag-1, zfp-1, zig-5
